# Mayer-Rokitansky-Kuster-Hauser syndrome type 1

Organism: Homo sapiens
Source: Rat Genome Database disease ontology annotations
Evidence codes: IAGP association of genotype and phenotype

A Mayer-Rokitansky-Kuster-Hauser syndrome characterized by isolated utero-vaginal atresia in patients with an otherwise normal 46 XX karyotype.

Genes annotated directly (2):
- GREB1L (GREB1 like retinoic acid receptor coactivator): IAGP from ClinVar PMID:25741868
- ANAPC10 (anaphase promoting complex subunit 10): IAGP from ClinVar PMID:25741868

Identifier: DOID:0112178
Synonyms: congenital absence of uterus and vagina; MRKH syndrome type 1; Rokitansky sequence
Parent terms: is a Mayer-Rokitansky-Kuster-Hauser syndrome
